# CUX1 (cut like homeobox 1)

Organism: Homo sapiens
Source: ChEA3 tissue library, lung
Content: genes co-expressed with the factor in samples of this tissue

Co-expressed genes (300):
AC009238.8, RP11-605F14.2, EIF4A1P13, KRTAP5-5, ACTP1, RP11-399N22.3, HMGA1P3, RP11-1100L3.4, UBE2NP1, DIRC1, OR1J4, OR10P1, CLK2P1, HMGA1P8, RP5-1166A24.1, RAB11AP1, PHB1P10, GMCL2, RP3-412A9.15, CRYAB, AGK, RPSAP1, ATP6V1G2-DDX39B, AC009237.16, MMP1,
POLD2P1, RP1-101G11.2, VDAC1P2, TFPI, DIRAS3, FAM86KP, RP11-341D18.6, RP11-332P22.2, GAPDHP64, HNRNPA1P58, ZNF511-PRAP1, XXBAC-BPG181M17.5, SNCB, PSG1, ABCF2P1, RP1-159M24.1, CTD-2013N17.1, PRELID1P4, CCDC89, RP11-54D18.4, LXN, ST6GALNAC4P1, HNRNPA1P55, PGDP1, PM20D1,
CIAPIN1, GAPDHP2, RP5-878I13.1, RAB3A, DNAJA1P3, ZBTB12BP, DGKZP1, RPS26P11, GAPDHP68, TPM3P4, GIGYF2, EIF4BP8, PIK3R4, CKMT2, RPL12P28, TUBB8P11, CASTOR2, ACTG1P20, MRGPRF, WDR48, RTN2, RP11-108K14.8, GAPDHP70, NDUFB4P1, RP13-88F20.1,
PCDHB7, RAB7B, PCDHGA12, HSP90AB4P, BCLAF1P2, PLEKHA4, BFAR, RIMKLBP1, ASCC1, TUBGCP2, AC090945.1, UBE2L3, FSCN1P1, RP3-417G15.1, WDR20, RP3-339A18.3, ZNF45, PCDHGA5, GAPDHP60, HGF, RCN3, ANGPT1, FKBP1C, NACA2, MTRF1LP2,
CAMTA2, CTSK, EAF1, PPP1R14BP2, RP11-178D12.2, CCL2, RAB11B, SPON2, LBP, ZNF209P, RP11-193H5.2, AC125238.2, CCDC184, GTF2E1, GAPDHP63, MEF2D, RPS15, AC108479.2, SGIP1, TLK1P1, SEC63P1, MTCO3P12, RP11-510I6.2, RP11-25H11.1, TPM3P1,
NAP1L4P3, GAPDHP67, ALG1L9P, MIX23P1, CCDC152, AP3S2, ZNHIT6, DPP3, UBE2L5, RPL14P1, TMEM69, F2RL2, AC064850.4, FGF7, WNT16, RNASEL, MANBAL, PSG4, UBQLN4P1, DPAGT1, RP11-641A6.5, PARP1P1, TVP23C-CDRT4, SLC31A1, IGF2,
RP11-173G21.1, PDCL, STON1, FGF10, MAGEE1, NAGLU, RP11-613C6.4, YIPF5, RABAC1, RECQL5, SERBP1P5, LIMA1, SVEP1, XXBAC-BPG248L24.12, AC114755.7, BSG, PABPC1P2, MTHFD1, MARCKS, FAM229B, POLR3GL, FAM180A, DHRS7B, CTD-2545G14.7, RP11-73M18.11,
ACKR4, TSPAN9, RP11-613M10.9, PGAM4, UFM1, EWSR1, FAM120AOS, HSPA9P1, HNRNPA1P61, HSPB1P1, MAGEH1, DCAF6, LRRC37A5P, GTF2IP23, GAPDHP69, PHETA2, SS18L2P1, AK6P1, MTCYBP13, TEX44, RP11-803A13.1, RETSAT, ST13P11, GOLGA6L10, MTCO1P54,
RP11-702C7.2, RPL7P59, GRIA3, FMOD, OR1K1, DOK4, SRRM1P2, XIRP1, CYGB, OR52E2, GPX1P2, ARL2-SNX15, RP11-122G18.7, SEC31A, RP11-813P10.2, RP11-416N13.1, ZBTB49, MYOC, SASH1, TUBB8P9, SOCS5P5, MED29, BOC, FXYD1, OGN,
FGF1, C20orf96, IKBKB, MMP27, PCDHB8, IFI27L2, ANXA2P2, TSLP, TSTD2, PHB1P21, PCDHGA2, PGGT1BP1, GOSR1, LIMS4, ZNF226, LARS1, PCDHB10, ATP6V1E1, TTC23, PSEN2, TBL2, CPZ, RPS4XP10, MAB21L1, TXNP7,
PCMTD1P2, SFXN3, RP11-108M12.2, ORC3, RP11-494M8.1, WFDC1, DENND2B, HSPB2-C11orf52, RP11-719N22.1, SMPD1, RPS5P7, AC073069.2, BCL9, TBCAP1, OSGEPL1, ELP3, FKBP7, HSPA8P11, TAPBPL, KRT8P38, UNK, GAPDHP40, XPNPEP2, AC005014.5, TXN,
SMG6, NUDT12, BOLA2, ALG1L5P, ALPK2, TM6SF2, RP1-317E23.6, GNGT1, ANKRD35, P4HA3, PDGFRB, CNN2P12, WASH4P, CH507-210P18.3, CRLS1, HSD17B1, OR5P4P, HMGA1P2, AC010150.1, TFCP2, TCAF1P1, NRSN2, C11orf91, HNRNPA1P60, NIP7
